AASDHPPT (Homo sapiens): relations recorded in curated interaction databases

AASDHPPT interacts with ADSS2 (BioGRID) [PMID 26344197]; AHCY (IntAct) [PMID 28877994]; ANGPTL4 (IntAct/BioGRID) [PMID 28514442, 33961781]; ANKRD39 (BioGRID) [PMID 33961781]; AURKA (BioGRID) [PMID 32989298]; BABAM1 (IntAct/BioGRID) [PMID 19615732]; CAPZA2 (BioGRID) [PMID 22863883]; CCNF (BioGRID) [PMID 36114006]; CFTR (IntAct) [PMID 36012204]; CRX (IntAct/BioGRID) [PMID 32296183]; CTSB (BioGRID) [PMID 35831314]; CTTN (IntAct) [PMID 28877994]; DAZAP1 (BioGRID) [PMID 26344197]; DLD (IntAct/BioGRID) [PMID 29128334]; DNM1L (BioGRID) [PMID 35831314]; EFHC2 (IntAct/BioGRID) [PMID 32296183]; EGLN3 (BioGRID) [PMID 26972000]; EHD1 (BioGRID) [PMID 22863883]; EHD4 (BioGRID) [PMID 22863883]; EIF1B (IntAct) [PMID 17353931]; EPB41L5 (BioGRID) [PMID 33961781]; FBXO6 (BioGRID) [PMID 22268729]; G3BP1 (IntAct) [PMID 34901782]; GTF2IRD1 (BioGRID) [PMID 33961781]; HLA-B (IntAct) [PMID 17353931].
AASDHPPT interacts with HNRNPA1 (BioGRID) [PMID 26344197]; HNRNPH1 (BioGRID) [PMID 22863883]; HSCB (IntAct/BioGRID) [PMID 28380382]; ILKAP (BioGRID) [PMID 35831314]; ITPA (BioGRID) [PMID 35831314]; JUN (IntAct) [PMID 25609649]; LRRK2 (IntAct) [PMID 31046837]; MAPT (IntAct) [PMID 35063084]; MARCHF3 (BioGRID) [PMID 32614325]; MAX (BIND) [PMID 12808131]; MDFI (IntAct/BioGRID/HPRD) [PMID 16189514]; MOV10 (BioGRID) [PMID 22658674]; MOV10L1 (BioGRID) [PMID 26344197]; MTMR14 (BioGRID) [PMID 27432908]; NAA40 (BioGRID) [PMID 33916271]; NAPA (IntAct) [PMID 28877994]; NAPG (IntAct) [PMID 28877994]; NMRAL1 (BioGRID) [PMID 31796584]; NOL3 (BioGRID) [PMID 22863883]; NR2C2 (BioGRID) [PMID 30463901]; NTRK1 (BioGRID) [PMID 25921289]; NXF1 (BioGRID) [PMID 22658674]; PAXIP1 (BioGRID) [PMID 22990118]; PHGDH (IntAct) [PMID 28877994]; PHPT1 (BioGRID) [PMID 28675297].
AASDHPPT interacts with PLCG1 (BioGRID) [PMID 22863883]; PLEKHA7 (IntAct) [PMID 28877994]; POTEI (IntAct/BioGRID) [PMID 26186194, 28514442, 33961781]; PPP1R3C (IntAct/BioGRID) [PMID 28514442, 33961781]; PRKACA (IntAct/BioGRID) [PMID 32707033]; PRKN (BioGRID) [PMID 32929329, 35256949]; PRNP (IntAct/BioGRID) [PMID 29791485]; RAB14 (BioGRID) [PMID 35831314]; RAE1 (BioGRID) [PMID 26344197]; RECQL4 (BioGRID) [PMID 29229926]; RPN1 (IntAct) [PMID 28877994]; RPRD1B (IntAct) [PMID 28877994]; RPSA (IntAct) [PMID 28877994]; RRBP1 (IntAct) [PMID 28877994]; RSPRY1 (IntAct) [PMID 28877994]; SAFB (IntAct) [PMID 28877994]; SDC4 (IntAct) [PMID 28877994]; SEC13 (IntAct) [PMID 28877994]; SEC23A (IntAct) [PMID 28877994]; SEC23B (IntAct) [PMID 28877994]; SEC24C (IntAct) [PMID 28877994]; SEH1L (IntAct) [PMID 28877994]; SEMA7A (IntAct) [PMID 28877994]; SEPHS1 (IntAct) [PMID 28877994]; SEPTIN2 (IntAct) [PMID 28877994].
AASDHPPT interacts with SEPTIN7 (IntAct) [PMID 28877994]; SERPINH1 (IntAct) [PMID 28877994]; SET (IntAct) [PMID 28877994]; SETD1A (IntAct) [PMID 28877994]; SF1 (IntAct) [PMID 28877994]; SFPQ (IntAct) [PMID 28877994]; SGF29 (IntAct) [PMID 28877994]; SGTA (IntAct/BioGRID) [PMID 22863883, 28877994]; SH3GL1 (IntAct) [PMID 28877994]; SH3KBP1 (IntAct) [PMID 28877994]; SHKBP1 (IntAct) [PMID 28877994]; SIAH1 (IntAct/BioGRID) [PMID 25416956]; SIPA1L3 (IntAct) [PMID 28877994]; SLBP (IntAct) [PMID 28877994]; SLX4 (IntAct) [PMID 19596235]; SMN1 (IntAct) [PMID 28877994]; SMN2 (IntAct) [PMID 28877994]; SMTN (IntAct) [PMID 28877994]; SNRNP70 (IntAct) [PMID 28877994]; SNW1 (IntAct) [PMID 28877994]; SNX9 (IntAct) [PMID 28877994]; SOD1 (IntAct/BioGRID) [PMID 29128334]; SORBS1 (IntAct) [PMID 28877994]; SORBS2 (IntAct) [PMID 28877994]; SPINT1 (IntAct) [PMID 28877994].
AASDHPPT interacts with SPTAN1 (IntAct) [PMID 28877994]; SPTBN1 (IntAct) [PMID 28877994]; SQSTM1 (IntAct) [PMID 28877994]; SRC (IntAct) [PMID 28877994]; SRRM2 (IntAct) [PMID 28877994]; SRRT (IntAct) [PMID 28877994]; SSR1 (IntAct) [PMID 28877994]; STIL (IntAct/BioGRID) [PMID 26186194, 26638075]; STOML2 (IntAct) [PMID 28877994]; STON2 (IntAct) [PMID 28877994]; TAF1 (BIND) [PMID 12808131]; TMEM183A (BioGRID) [PMID 33961781]; TMEM184A (BioGRID) [PMID 33961781]; TRAF2 (IntAct/BioGRID/HPRD) [PMID 16189514, 25416956, 32296183]; TRAPPC4 (BioGRID) [PMID 26344197]; TRIM13 (BioGRID) [PMID 32614325]; TRIM67 (BioGRID) [PMID 36215168]; TRIP13 (BioGRID) [PMID 22863883]; TSEN15 (BioGRID) [PMID 33961781]; TULP3 (BioGRID) [PMID 33187986]; UBE2D2 (BioGRID) [PMID 26344197]; UBLCP1 (BioGRID) [PMID 35831314]; ULK2 (IntAct) [PMID 20562859]; UMPS (BioGRID) [PMID 26344197]; USP22 (IntAct/BioGRID) [PMID 19615732, 25416956, 26186194, 28514442, 32296183, 33961781].
AASDHPPT interacts with WWOX (BioGRID) [PMID 30619736]; ZC3HC1 (BioGRID) [PMID 22863883]; ZRANB1 (BioGRID) [PMID 35944360].